Delusional disorder
Homo sapiens, DisGeNET, all sources

UMLS: C0011251
Class: Mental or Behavioral Dysfunction

Score 0.3 or more (1):
DPYSL2

Score below 0.1, mostly text-mined (8):
DRD2, DRD4, ADRA1D, ELANE, HLA-A, NGF, SLC6A3, TH
